enoyl-[acyl-carrier-protein] reductase (NADH) activity
Candida dubliniensis CD36, Gene Ontology annotations

Catalysis of the reaction: a 2,3-saturated acyl-[ACP] + NAD+ = a (2E)-enoyl-[ACP] + H+ + NADH.

Identifier: GO:0004318
Parent terms: is a enoyl-[acyl-carrier-protein] reductase [NAD(P)H] activity
Aspect: molecular function
Evidence codes: IEA electronic annotation

Genes annotated directly (1):
- FAS1 (tetrafunctional fatty acid synthase subunit): enables, IEA
